deciduas
Homo sapiens, Harmonizome dataset GeneRIF Biological Term Annotations

Set type: biological term
Association: gene-biological term associations from literature-supported statements describing functions of genes
Measurement: association by literature curation

Genes (8):
- PIBF1 (progesterone immunomodulatory binding factor 1)
- KISS1 (KiSS-1 metastasis suppressor)
- TGFB1 (transforming growth factor beta 1)
- KISS1R (KISS1 receptor)
- IL27 (interleukin 27)
- STOX1 (storkhead box 1)
- STOX2 (storkhead box 2)
- PGR (progesterone receptor)
